abnormal trigeminal nerve morphology
Mus musculus, Mouse Genome Informatics, Mammalian Phenotype annotations of single-gene genotypes

any structural anomaly of the chief sensory nerve of the face and motor nerve of the muscles of mastication; has three major divisions: ophthalmic, maxillary and mandibular

Identifier: MP:0001065
Synonyms: abnormal CN-V morphology; abnormal cranial nerve V morphology; abnormal fifth cranial nerve morphology
Parent terms: is a abnormal cranial nerve morphology
Child terms with annotated genes: absent trigeminal nerve (3); abnormal ophthalmic nerve morphology (4); abnormal maxillary nerve morphology (3); abnormal mandibular nerve morphology (7); increased trigeminal neuroma incidence (15); thin motoric part of trigeminal nerve (4)

Genes whose perturbation gives this phenotype (32):
- Tbx1 (T-box 1): Tbx1<tm1Pa>/Tbx1<tm1Pa> PMID:15652707; Tbx1<tm1Bld>/Tbx1<tm1Bld> PMID:11971873
- Nrp1 (neuropilin 1): Nrp1<tm1Ddg>/Nrp1<tm1Ddg> PMID:12852851; Nrp1<tm2.1Ddg>/Nrp1<tm2.1Ddg> PMID:12852851; Nrp1<tm1Hfu>/Nrp1<tm1Hfu> PMID:15545635; 1 more
- Cers2 (ceramide synthase 2): Cers2<Gt(S16-4B1)Sor>/Cers2<Gt(S16-4B1)Sor> PMID:19801672
- Rela (Rela proto-oncogene, NFKB subunit): Rela<tm1Bal>/Rela<tm1Bal> PMID:10433815
- Gfra1 (glial cell line derived neurotrophic factor family receptor alpha 1): Gfra1<tm1Rosl>/Gfra1<tm1Rosl> PMID:9697851
- Cyp26a1 (cytochrome P450, family 26, subfamily a, polypeptide 1): Cyp26a1<tm1.1Ptk>/Cyp26a1<tm1.1Ptk> PMID:11157778
- Gdf15 (growth differentiation factor 15): Gdf15<tm1Kuns>/Gdf15<tm1Kuns> PMID:19864576
- Nrp2 (neuropilin 2): Nrp2<Gt(GST039)Byg>/Nrp2<Gt(GST039)Byg> PMID:10707971
- Npr2 (natriuretic peptide receptor 2): Npr2<tm1Fgr>/Npr2<tm1Fgr> PMID:24431432
- Plxna4 (plexin A4): Plxna4<tm1Hfu>/Plxna4<tm1Hfu> PMID:15814794; Plxna4<tm1Matl>/Plxna4<tm1Matl> PMID:15721238
- Nrg1 (neuregulin 1): Nrg1<tm1Gne>/Nrg1<tm1Gne> PMID:9362461; Nrg1<tm1Zhou>/Nrg1<tm1Zhou> PMID:9789034
- Meis2 (Meis homeobox 2): Meis2<tm1.2Zkoz>/Meis2<tm1.2Zkoz> PMID:26545946
- Ednra (endothelin receptor type A): Ednra<tm1Ywa>/Ednra<tm1Ywa> PMID:9449664
- Lmo4 (LIM domain only 4): Lmo4<tm2Sho>/Lmo4<tm2Sho> PMID:14966286
- Grin1 (glutamate receptor, ionotropic, NMDA1 (zeta 1)): Grin1<tm2Slab>/Grin1<tm1.1Slab> PMID:12657691
- Arhgap35 (Rho GTPase activating protein 35): Arhgap35<tm1Jset>/Arhgap35<tm1Jset> PMID:11283609
- Far (first arch): Far/? PMID:1355490
- Neo1 (neogenin): Neo1<Gt(KST265)Byg>/Neo1<Gt(KST265)Byg> PMID:16723533
- Bdnf (brain derived neurotrophic factor): Bdnf<tm1Jae>/Bdnf<tm1Jae> PMID:10995552
- Trp53bp2 (transformation related protein 53 binding protein 2): Trp53bp2<tm1Xlu>/Trp53bp2<tm1Xlu> PMID:27447114
- Sema3a (sema domain, immunoglobulin domain (Ig), short basic domain, secreted, (semaphorin) 3A): Sema3a<tm1.1Tyag>/Sema3a<tm1.1Tyag> PMID:9331345
- Neurog1 (neurogenin 1): Neurog1<tm1And>/Neurog1<tm1And> PMID:9539122
- Plxna3 (plexin A3): Plxna3<tm1Matl>/Plxna3<tm1Matl> PMID:11683995; Plxna3<tm1Matl>/Y PMID:11683995
- Tubb3 (tubulin, beta 3 class III): Tubb3<tm1.1Ece>/Tubb3<tm1.1Ece> PMID:20074521
- Otx2 (orthodenticle homeobox 2): Otx2<tm1Sia>/Otx2<+> PMID:7590242
- Pou4f1 (POU domain, class 4, transcription factor 1): Pou4f1<tm1Nat>/Pou4f1<tm1Nat> PMID:11160433
- Megf8 (multiple EGF-like-domains 8): Megf8<m687Ddg>/Megf8<m687Ddg> PMID:24052814; Megf8<Gt(G037A09)Wrst>/Megf8<m687Ddg> PMID:24052814; Megf8<tm1.1Ddg>/Megf8<tm1.1Ddg> PMID:24052814
- Erbb3 (erb-b2 receptor tyrosine kinase 3): Erbb3<m3329Ddg>/Erbb3<tm1Gne>
- Erbb2 (erb-b2 receptor tyrosine kinase 2): Erbb2<tm1Haus>/Erbb2<tm1Haus> PMID:7477377
- Tcof1 (treacle ribosome biogenesis factor 1): Tcof1<tm1Mjd>/Tcof1<+> PMID:10888597
- Erbb4 (erb-b2 receptor tyrosine kinase 4): Erbb4<tm1Grl>/Erbb4<tm1Grl> PMID:7477376
- Egr2 (early growth response 2): Egr2<tm1Pch>/Egr2<tm1Pch> PMID:7903221

Further genes annotated to more specific terms (21):
- Rpgrip1l (Rpgrip1-like)
- Phox2b (paired-like homeobox 2b)
- Ssr2 (signal sequence receptor, beta)
- Morc2a (microrchidia 2A)
- Psph (phosphoserine phosphatase)
- Polb (polymerase (DNA directed), beta)
- Prmt7 (protein arginine N-methyltransferase 7)
- Atp11a (ATPase, class VI, type 11A)
- Gbx2 (gastrulation brain homeobox 2)
- Nsun2 (NOL1/NOP2/Sun domain family member 2)
- Capza2 (capping actin protein of muscle Z-line subunit alpha 2)
- Xpnpep1 (X-prolyl aminopeptidase (aminopeptidase P) 1, soluble)
- Crim1 (cysteine rich transmembrane BMP regulator 1)
- Kifbp (kinesin family binding protein)
- Ehbp1l1 (EH domain binding protein 1-like 1)
- Actn4 (actinin alpha 4)
- Dlx2 (distal-less homeobox 2)
- Adamts3 (ADAM metallopeptidase with thrombospondin type 1 motif 3)
- B9d2 (B9 protein domain 2)
- Gas2l2 (growth arrest-specific 2 like 2)
- Col4a2 (collagen, type IV, alpha 2)
